Organism: Drosophila melanogaster
Source: Gene Ontology annotations
Aspect: biological process
Evidence codes: IBA biological aspect of ancestor; IDA direct assay; IGI genetic interaction; IMP mutant phenotype; ISS sequence or structural similarity

Genes annotated directly (12):
- crb (crumbs): involved in, IGI with Prosbeta6 PMID:22105348
- mir-306 (mir-306 stem loop): involved in, IMP PMID:36222503
- Usp47 (Ubiquitin specific protease 47): involved in, IDA PMID:18160715; IMP PMID:27552662
- hpRNA:CR33940 (hairpin RNA:CR33940): involved in, IGI with hpRNA:CR32205 PMID:38655201
- mir-79 (mir-79 stem loop): involved in, IMP PMID:36222503
- hpRNA:CR32205 (hairpin RNA:CR32205): involved in, IGI with hpRNA:CR33940 PMID:38655201
- lncRNA:Vinr (VSR interacting RNA): involved in, IMP (has input cactin) PMID:31917956
- CSN4 (COP9 signalosome subunit 4): involved in, IMP PMID:17251548
- CSN5 (COP9 signalosome subunit 5): involved in, IMP PMID:17251548
- CkIIalpha (casein kinase IIalpha): involved in, IMP (has input ci; part of positive regulation of smoothened signaling pathway) PMID:20876583
- eIF3h (eukaryotic translation initiation factor 3 subunit h): involved in, ISS PMID:32269044
- CG8209 (uncharacterized protein): involved in, IBA

Further genes annotated to more specific terms (1):
CG14105

GO term: negative regulation of proteasomal ubiquitin-dependent protein catabolic process
Any process that stops, prevents, or reduces the frequency, rate or extent of the breakdown of a protein or peptide by hydrolysis of its peptide bonds, initiated by the covalent attachment of ubiquitin, and mediated by the proteasome.
Identifier: GO:0032435
Synonyms: down regulation of proteasomal ubiquitin-dependent protein catabolic process; down-regulation of proteasomal ubiquitin-dependent protein catabolic process; downregulation of proteasomal ubiquitin-dependent protein catabolic process
Parent terms: is a regulation of proteasomal ubiquitin-dependent protein catabolic process; is a negative regulation of proteasomal protein catabolic process; is a negative regulation of ubiquitin-dependent protein catabolic process
Regulates: negatively regulates proteasome-mediated ubiquitin-dependent protein catabolic process
Child terms with annotated genes: negative regulation of SCF-dependent proteasomal ubiquitin-dependent catabolic process (1)
